Organism: Mus musculus
Source: PanglaoDB
Organ: Oral cavity
Germ layer: Ectoderm

Other markers (14):
Ca6 Cnn1 Krt14 Krt17 Pip Mucl1 Mucl2 Myh11 Prol1 Scgb1b27 Scgb2b26 Scgb2b27 Smgc Thbs1

Cell type: Salivary mucous cells
